Organism: Mus musculus
Source: MSigDB 2026.2.Mm, Mammalian Phenotype Ontology

Members (31):
- Arhgef1 (Rho guanine nucleotide exchange factor 1)
- Bcl11a (BCL11 transcription factor A)
- Bcl3 (B cell leukemia/lymphoma 3)
- Dph6 (diphthamine biosynthesis 6)
- Duoxa2 (dual oxidase maturation factor 2)
- Flt3 (FMS-like tyrosine kinase 3)
- Flt3l (FMS-like tyrosine kinase 3 ligand)
- Ftx (Ftx transcript, Xist regulator, non-protein coding)
- Gmds (GDP-mannose 4, 6-dehydratase)
- Gpr183 (G protein-coupled receptor 183)
- Ikzf1 (IKAROS family zinc finger 1)
- Irf4 (interferon regulatory factor 4)
- Itgam (integrin alpha M)
- Itgax (integrin alpha X)
- Klra17 (killer cell lectin-like receptor, subfamily A, member 17)
- Nfkb2 (nuclear factor of kappa light polypeptide gene enhancer in B cells 2, p49/p100)
- Pclaf (PCNA clamp associated factor)
- Pld4 (phospholipase D family member 4)
- Plpp6 (phospholipid phosphatase 6)
- Prkdc (protein kinase, DNA activated, catalytic polypeptide)
- Ptprc (protein tyrosine phosphatase receptor type C)
- Siglech (sialic acid binding Ig-like lectin H)
- Sik3 (SIK family kinase 3)
- Slamf9 (SLAM family member 9)
- Sppl2a (signal peptide peptidase like 2A)
- Stat2 (signal transducer and activator of transcription 2)
- Ticam1 (TIR domain containing adaptor molecule 1)
- Tmem127 (transmembrane protein 127)
- Tyk2 (tyrosine kinase 2)
- Vps13a (vacuolar protein sorting 13A)
- Zdhhc2 (zinc finger, DHHC domain containing 2)

Gene list: MP_ABNORMAL_PLASMACYTOID_DENDRITIC_CELL_MORPHOLOGY
any structural anomaly of phagocytic dendritic cells that are morphologically similar to plasma cells, but do not express B lineage markers, and produce large amounts of alpha/beta interferons (IFN-/) in response to viral and bacterial stimuli; plasmacytoid dendritic cells are found in the thymic medulla and lymph node T cell areas and are responsible for immune tolerance
Exact source: MP:0004242
